microRNA set: GO0045019 negative regulation of nitric oxide biosynthetic process
Species: Homo sapiens
Database: miEAA, miRWalk GO mature

microRNAs (16):
- hsa-miR-769-5p
- hsa-miR-106b-5p
- hsa-miR-199a-5p
- hsa-miR-9-5p
- hsa-miR-615-3p
- hsa-miR-26b-5p
- hsa-miR-106a-5p
- hsa-miR-103a-3p
- hsa-miR-24-3p
- hsa-miR-125a-5p
- hsa-let-7a-5p
- hsa-miR-34c-5p
- hsa-miR-335-5p
- hsa-miR-34b-5p
- hsa-miR-124-3p
- hsa-miR-7-5p
